regulation of dopamine receptor signaling pathway
Danio rerio, Gene Ontology annotations

Any process that modulates the frequency, rate or extent of a dopamine receptor signaling pathway activity. A dopamine receptor signaling pathway is the series of molecular signals generated as a consequence of a dopamine receptor binding to one of its physiological ligands.

Identifier: GO:0060159
Synonyms: regulation of dopamine receptor signalling pathway
Parent terms: is a regulation of G protein-coupled receptor signaling pathway
Regulates: regulates G protein-coupled dopamine receptor signaling pathway
Child terms with annotated genes: negative regulation of dopamine receptor signaling pathway (1)
Aspect: biological process
Evidence codes: ISS sequence or structural similarity

Genes annotated directly (1):
- rgs8 (regulator of G protein signaling 8): involved in, ISS

Further genes annotated to more specific terms (1):
prkcbb
